Organism: Rattus norvegicus
Source: Rat Genome Database disease ontology annotations
Evidence codes: ISO sequence orthology

Genes annotated directly (9):
- Med13 (mediator complex subunit 13): ISO from ClinVar PMID:25741868
- Gabrb2 (gamma-aminobutyric acid type A receptor subunit beta 2): ISO from ClinVar PMID:25741868
- Trio (trio Rho guanine nucleotide exchange factor): ISO from ClinVar PMID:25741868
- Zmynd11 (zinc finger, MYND-type containing 11): ISO from ClinVar PMID:25217958
- Ehmt1 (euchromatic histone lysine methyltransferase 1): ISO from ClinVar PMID:25741868
- Sf1 (splicing factor 1): ISO from ClinVar PMID:25741868
- Mks1 (MKS transition zone complex subunit 1): ISO from ClinVar PMID:16415886
- Ep300 (EP300 lysine acetyltransferase): ISO from ClinVar PMID:25741868
- Mast3 (microtubule associated serine/threonine kinase 3): ISO from ClinVar PMID:25741868

Genes annotated directly: ISO from ClinVar (4):
Hecw2, Aff2, Kmt2c, Puf60

Further genes annotated to more specific terms (9):
Dscam, Cltc, Myt1l, Drd4, Adnp, Chd2, Cul4b, Phip, Kat6b

Disease: Enuresis
Involuntary discharge of URINE after expected age of completed development of urinary control. This can happen during the daytime (DIURNAL ENURESIS) while one is awake or during sleep (NOCTURNAL ENURESIS). Enuresis can be in children or in adults (as persistent primary enuresis and secondary adult-onset enuresis).
Identifier: DOID:9008268
Parent terms: is a Elimination Disorders; is a Urination Disorders
Child terms with annotated genes: Nocturnal Enuresis (10)
